Set: lipoxygenase pathway
Species: Homo sapiens
Database: Harmonizome dataset GO Biological Process Annotations 2015
Description: The chemical reactions and pathways by which an unsaturated fatty acid (such as arachidonic acid or linolenic acid) is converted to other compounds, and in which the first step is hydroperoxide formation catalyzed by lipoxygenase. (Gene Ontology, GO_0019372)
Link: http://amigo.geneontology.org/amigo/term/GO:0019372
Set type: biological process

Genes (13):
- ALOX12 (arachidonate 12-lipoxygenase, 12S type)
- ALOX12B (arachidonate 12-lipoxygenase, 12R type)
- ALOX15 (arachidonate 15-lipoxygenase)
- ALOX15B (arachidonate 15-lipoxygenase type B)
- ALOX5 (arachidonate 5-lipoxygenase)
- ALOX5AP (arachidonate 5-lipoxygenase activating protein)
- ALOXE3 (arachidonate epidermal lipoxygenase 3)
- GPX1 (glutathione peroxidase 1)
- GPX4 (glutathione peroxidase 4)
- HPGD (15-hydroxyprostaglandin dehydrogenase)
- LTC4S (leukotriene C4 synthase)
- PLA2G3 (phospholipase A2 group III)
- PTGS2 (prostaglandin-endoperoxide synthase 2)
